Cell type: Megakaryocytes, Blood
Species: Homo sapiens
Database: singleCellBase
Subtypes: Megakaryocyte progenitors
Papers: Massively parallel digital transcriptional profiling of single cells | dropEst:pipeline for accurate estimation of molecular counts in droplet-based single-cell RNA-seq experiments | PBMC fixation and processing for Chromium single-cell RNA sequencing | Performance Assessment and Selection of Normalization Procedures for Single-Cell RNA-Seq | An accessible, interactive GenePattern Notebook for analysis and exploration of single-cell transcriptomic data
Tissue: Blood

Markers, PMID 28091601 (1):
- PF4 (platelet factor 4)

Markers, PMID 29921301 (1):
- PPBP (pro-platelet basic protein)

Markers, PMID 30016977 (2):
PPBP, PF4

Markers, PMID 31022373 (1):
PPBP

Markers, PMID 31316748 (1):
PPBP

Markers, PMID 29361178 (3):
PF4 PLA2G12A PPBP

Markers, PMID 32034137 (2):
- PPBP (pro-platelet basic protein)
- PF4 (platelet factor 4)

Markers, PMID 32034137 (2):
PF4, PPBP

Markers, PMID 32386542 (5):
- GP9 (glycoprotein IX platelet)
- MPIG6B (megakaryocyte and platelet inhibitory receptor G6b)
- PF4 (platelet factor 4)
- SELP (selectin P)
- VWF (von Willebrand factor)

Markers, PMID 32554932 (10):
ACRBP, GP9, CAVIN2, PPBP, H2AC6, TSC22D1, GNG11, PF4, RGS18, ITGA2B

Markers, PMID 32614947 (2):
GP9, PF4

Markers, PMID 32747814 (6):
FCER1G, PPBP, CST3, S100A8, CD14, LYZ

Markers, PMID 32822091 (4):
ITGA2B SELP ITGB3 PF4

Markers, PMID 33155517 (2):
- PPBP (pro-platelet basic protein)
- PF4 (platelet factor 4)
